Increased Testis Apoptosis MP:0013601
Mus musculus, Enrichr library MGI Mammalian Phenotype Level 4 2024

Set type: genes associated with a phenotype
Resource: http://www.informatics.jax.org/

Genes (17):
Alk, Baz1a, Btbd18, Cep63, Galnt3, Ggnbp2, Ide, Kash5, Knstrn, Mei4, Pik3cb, Rnf138, Rpl39l, Sgms1, Sun1, Tulp2, Zglp1
